MP_DRY_SKIN
Mus musculus, MSigDB 2026.2.Mm, Mammalian Phenotype Ontology

skin characterized by the lack of natural or normal moisture

Exact source: MP:0003853

Members (25):
Abca12 Acer1 Alox12b Aqp2 Avpr2 Awat2 Card14 Cyp7a1 Dgat2 Egfr Flg Foxp3 Gba1 Gsdma3 Hap1 Lbr Mir205 Nfkbia Pcca Pnpla1 Prss8 Scd1 Sdr9c7 St14 Trpv3
